GO term: D-serine catabolic process
Species: Canis lupus familiaris
Database: Gene Ontology annotations
Description: The chemical reactions and pathways resulting in the breakdown of D-serine.
Identifier: GO:0036088
Synonyms: D-serine breakdown; D-serine catabolism; D-serine degradation
Parent terms: is a D-amino acid catabolic process
Aspect: biological process
Evidence codes: IBA biological aspect of ancestor; IEA electronic annotation

Genes annotated directly (1):
- DAO (D-amino acid oxidase): involved in, IBA; IEA
